# seminal vesicle

Organism: Drosophila melanogaster
Source: FlyBase phenotype annotations (phenotypic class, or the anatomical structure affected)

Enlarged distal region of the vas deferens. It connects the testis, via the testicular duct, to the main region of the vas deferens. The seminal vesicles taper into the twisted narrow portions of the vasa deferentia, which in turn opens into the anterior ejaculatory duct.

Genes whose perturbation gives this phenotype (38):
- ago (archipelago): ago<5-HA-2760> PMID:33875704
- atlas (atlas): atlas<Δ> PMID:34478447
- betaTub85D (beta-Tubulin at 85D): βTub85D<6> PMID:7705629
- Cad99C (Cadherin 99C): Cad99C<248A> PMID:26673329
- CG41128 (uncharacterized protein): Mic10b<KO> PMID:38253420
- CG4511 (uncharacterized protein): PhLP3<EY13373> PMID:39480878
- CG7601 (uncharacterized protein): CG7601<KO> PMID:39739532
- COX4L (Cytochrome c oxidase subunit 4-like): COX4L<KO> PMID:35327978
- ctp (cut up): ctp<DIIA82> PMID:15020714; ctp<ins1> PMID:15020714
- Decay (Death executioner caspase related to Apopain/Yama): Decay<d07129> PMID:21120926
- Dic61B (Dynein intermediate chain at 61B): Dic61B<ms21> PMID:11910129; Dic61B<ms21> PMID:22145020
- Dis3l2 (Dis3 like 3'-5' exoribonuclease 2): Dis3l2<SK5> PMID:27974621
- Dnaaf3 (Dynein axonemal assembly factor 3): Dnaaf3<ΔCR> PMID:34553759
- eIF2A (eukaryotic translation initiation factor 2A): eIF2A<c00723> PMID:34278643
- gdrd (goddard): gdrd<1> PMID:33712569
- HBS1 (HBS1): HBS1<1> PMID:30824860
- Hsp60C (Heat shock protein 60C): Hsp60C<1> PMID:16385159
- lncRNA:CR45362 (long non-coding RNA:CR45362): lncRNA:CR45362<KO> PMID:33720346
- Mer (Merlin): Mer<3> PMID:18186933
- mmm (missing minor mitochondria): mmm<MB04232> PMID:34822845
- ms(3)10R (male sterile (3) 10R): ms(3)10R<1> PMID:4210598
- Mst77F (Male-specific transcript 77F): Mst77F<Δ1> (adult stage) PMID:27810970
- mt:CoII (mitochondrial Cytochrome c oxidase subunit II): mt:CoII<G177S> (progressive, temperature conditional) PMID:27481326; mt:CoII<G177S> (temperature conditional) PMID:27481326
- PAPLA1 (Phosphatidic Acid Phospholipase A1): PAPLA1<KO> PMID:25002678
- Pif1A (PFTAIRE-interacting factor 1A): Pif1A<1> PMID:30741974
- POLDIP2 (Polymerase (DNA-directed), delta interacting protein 2): POLDIP2<del> PMID:39934414
- porin (porin): porin<Rev8> PMID:20110367
- Psi (P-element somatic inhibitor): Psi<ΔAB> (adult stage) PMID:11782446; Psi<v16> (adult stage) PMID:11782446
- rho-7 (rhomboid-7): rho-7<pΔ1> PMID:16713954
- S-Lap4 (Sperm-Leucylaminopeptidase 4): S-Lap4<MB11296> PMID:30802236
- sac (sterile affecting ciliogenesis): sac<MB11257> PMID:34822845
- t-Grip84 (testis-specific gamma-tubulin ring protein 84): t-Grip84<MB07394> PMID:34660584
- t-Grip91 (testis-specific gamma-tubulin ring protein 91): t-Grip91<MI05374> PMID:34660584
- Theg (Testicular haploid expressed gene): Theg<MB01798> PMID:30679029
- tous (testes of unusual size): tous<MB01614> PMID:34822845
- Vrp1 (Verprolin 1): Vrp1<KO> PMID:21652648
- wam (wampa): wam<KO> PMID:32387369
- Wdr92 (WD repeat domain 92): Wdr92<X2> PMID:29743191

Identifier: FBbt:00004958
Parent terms: is a ventral ectoderm derivative; is a male-specific anatomical entity; is a multicellular structure; part of vas deferens
